Organism: Drosophila melanogaster
Source: Alliance of Genome Resources disease annotations
Evidence codes: IEA electronic annotation

Associated genes (1):
- wb (wing blister): implicated via orthology, IEA based on LAMA2 (Hsa)

Disease: autosomal recessive limb-girdle muscular dystrophy type 23
An autosomal recessive limb-girdle muscular dystrophy characterized by slowly progressive proximal muscle weakness primarily affecting the lower limbs and resulting in gait difficulties that has material basis in y homozygous or compound heterozygous mutation in the LAMA2 gene on chromosome 6q22.
Identifier: DOID:0061132
Synonyms: autosomal recessive limb-girdle muscular dystrophy 23; LGMDR23
Parent terms: is a autosomal recessive limb-girdle muscular dystrophy
